Organism: Homo sapiens
Source: ChEA3 tissue library, other lower GI
Content: genes co-expressed with the factor in samples of this tissue

Co-expressed genes (300):
DMPK, ZMIZ2, GIGYF1, SEMA4C, FAM193B, MLXIP, SRRT, RGL2, TUBGCP6, GUSB, ARHGAP33, HDAC6, ABHD17A, UBE2O, PI4KAP2, SGSM3, TNK2, MIDN, ILF3, TSPOAP1, COL18A1, LZTR1, SNRNP70, MED24, RAB11FIP3,
LMNA, DAZAP1, PPP6R2, GSN, PKD1, LAMA5, TBC1D9B, ACAP3, D2HGDH, BCAM, SLC38A10, JUND, EMC10, AP3D1, EVL, CTDSP1, MAPK8IP3, SH2B1, KAT2A, PLXNB1, MBD6, FBRS, WDR6, CIRBP, MTA1,
INPPL1, MLLT6, LTBP4, RRBP1, SUGP2, CSNK1D, TSC2, PIM3, ENGASE, PTOV1, GRIK5, PTBP1, ARFGAP1, CYTH2, WDR90, TSPAN18, NPEPL1, AKAP17A, SF1, PABPN1, PACS2, CST3, HES4, U2AF2, AP2A2,
PNPLA7, H1-10, RP11-434H6.2, TRIP10, PKD1P1, PPP1R12C, HTRA3, KCNQ4, OBSL1, CTB-50L17.10, MGLL, NTN1, CDK10, STK25, SYTL1, SAFB, GRIPAP1, LENG8, PSD, TMEM259, ELN, ITIH5, SLC12A7, PER1, SIN3B,
MT-CO3, CYBA, NOP53, MIB2, SAFB2, KMT2B, BTBD2, PFKL, USP36, MAFK, UBTF, BRD2, JMJD7-PLA2G4B, REXO1, MAP3K3, HDAC5, LAMB2, KCNH2, EHMT1, TLE5, CCNL2, HMG20B, ZNF512B, PTGIS, SMARCC2,
FKBP8, SCRIB, UPF1, ECHDC2, PILRB, AC255361.1, SPG7, TRIM28, CYTH1, COL27A1, CHD3, IGSF8, ATF6B, IRF3, BAP1, LTBP3, C11orf96, CD81, TYK2, SH3GLB2, CRY2, TNRC18, CLEC2L, PKDCC, AKT1,
FBF1, INO80E, DPT, SEPTIN9, SMTN, HSPB1P1, ADGRL1, GOLGA2, TTLL3, CSNK1E, CABIN1, MICAL3, AOC3, ARHGEF1, HNRNPUL1, DMWD, RALGDS, BOC, SPEG, ABCA2, MINK1, UBA1, PPARD, TBCD, IHH,
HDAC10, GAK, DAB2IP, ANO8, ADCY5, RABL6, RHOT2, ADGRG1, DGLUCY, DPH1, MYO1C, PPP1R37, SLC8A2, TBC1D10B, GNAI2, RERE, DDR1, BAG6, SAMD1, PRKCSH, PKD1P6, KDM6B, FOSB, ANAPC2, WDR45B,
HSF4, EXOC7, NFATC2IP, SUPT5H, ZNF76, RNF10, TMEM240, FHIP2B, ARHGAP17, SPPL2B, PABPC1L, SYMPK, PCP4L1, COL6A2, LIMS2, PLXNA3, QPRT, COL16A1, ATP6AP1, CCDC57, REC8, RANBP3, KLF2, MMP23B, HELZ2,
SOD3, GALR2, RP11-438L7.3, PGGHG, MAP7D1, GNB2, PPP1R26, SUOX, EIF3B, SGSM2, MLLT1, EME2, PNPLA2, EHBP1L1, LLGL1, ANKRD11, ASB2, GNG8, PLEKHG5, MATCAP1, SPATA20, ABCD4, INTS11, APBB3, RBM23,
STRN4, FBRSL1, PRR12, SBF1, NISCH, SLC29A1, TPSAB1, EGR1, RP11-958N24.1, CLCN7, EHMT2, SLC2A4RG, GPIHBP1, PI16, KDM4B, RPL6P5, COL5A3, ZCCHC3, PRMT2, CBFA2T2, IFT140, HSPA1A, HS6ST1, ITPKB, TOM1L2,
PTGER1, INTS1, SEMA3G, GNAS, MN1, CKB, CENPT, TAF1C, EIF3C, PPP2R1A, CSNK1G2, NINL, DCAF15, MXD4, TNS2, XRCC3, RNF207, CELSR2, TRIM41, CROCC, TBC1D17, HOOK2, MYT1L, ENTREP1, AC005795.1

Transcription factor: ZSCAN18 (zinc finger and SCAN domain containing 18)
